# Thyroid Microsomal Antibodies

Organism: Homo sapiens
Source: Enrichr library PhenGenI Association 2021
Set type: genes mapped to variants associated with a trait
Resource: https://www.ncbi.nlm.nih.gov/gap/phegeni

Genes (17):
- ATXN2 (ataxin 2)
- BACH2 (BACH transcriptional regulator 2)
- DYNLRB2 (dynein light chain roadblock-type 2)
- ERP29P1 (endoplasmic reticulum lumenal protein 29 pseudogene 1)
- HCP5 (HLA complex P5)
- HLA-DOB (major histocompatibility complex, class II, DO beta)
- HLA-DPB1 (major histocompatibility complex, class II, DP beta 1)
- KALRN (kalirin RhoGEF kinase)
- LOC102724552
- MAF (MAF bZIP transcription factor)
- MAGI3 (membrane associated guanylate kinase, WW and PDZ domain containing 3)
- MIR7-3 (microRNA 7-3)
- MIR7-3HG (MIR7-3 host gene)
- MRPS33P4 (mitochondrial ribosomal protein S33 pseudogene 4)
- RERE (arginine-glutamic acid dipeptide repeats)
- TAP2 (transporter 2, ATP binding cassette subfamily B member)
- TPO (thyroid peroxidase)
